Relations of Homo sapiens PDCD6 in curated interaction databases, through Pathway Commons

PDCD6 interacts with AAR2 (BioGRID) [PMID 28515276]; ABCB7 (BioGRID) [PMID 22939629]; ACBD3 (IntAct) [PMID 23572552]; ACE2 (BioGRID) [PMID 34709727]; ADK (BioGRID) [PMID 35831314]; AKR1A1 (BioGRID) [PMID 26344197]; ANLN (BioGRID) [PMID 31586073]; ANXA11 (IntAct/BioGRID/HPRD) [PMID 11883939, 18256029, 25416956, 25910212, 31515488]; ANXA2 (BioGRID) [PMID 26344197]; ANXA5 (BioGRID) [PMID 26344197]; ANXA7 (IntAct/HPRD) [PMID 12445460, 18256029]; ARFIP1 (BioGRID) [PMID 26344197]; ARHGAP36 (IntAct/BioGRID) [PMID 32203420]; ARID1A (BioGRID) [PMID 27716508]; ARID1B (BioGRID) [PMID 27716508]; ARIH1 (BioGRID) [PMID 27565346]; AURKA (BioGRID) [PMID 23443559]; B2M (IntAct) [PMID 28169297]; BAG3 (BioGRID) [PMID 23824909]; BAG4 (IntAct/BioGRID) [PMID 32296183]; CAND1 (IntAct/BioGRID) [PMID 21145461]; CCNA2 (IntAct/BioGRID) [PMID 26496610]; CCNB1 (IntAct/BioGRID) [PMID 26496610]; CCNF (BioGRID) [PMID 36114006]; CDKN2A (IntAct/BioGRID) [PMID 17955473].
PDCD6 interacts with CEP55 (DIP) [PMID 18940611]; CFTR (IntAct/BioGRID) [PMID 17110338, 26618866, 31324722, 36012204]; CHERP (BioGRID) [PMID 27716508]; CHMP4B (BioGRID) [PMID 31586073]; CHMP4C (BioGRID) [PMID 31586073]; CIT (BioGRID) [PMID 31586073]; CLEC16A (BioGRID) [PMID 36538041]; CLEC3A (HPRD) [PMID 11278427]; CLIC4 (BioGRID) [PMID 26344197]; CNPY3 (BioGRID) [PMID 36966971]; CPNE1 (HPRD) [PMID 12522145]; CPNE2 (HPRD) [PMID 12522145]; CPNE4 (HPRD) [PMID 12522145]; CRKL (BioGRID) [PMID 26344197]; CSK (BioGRID) [PMID 26344197]; CSTB (BioGRID) [PMID 26344197]; CUL1 (IntAct/BioGRID) [PMID 21145461]; CUL2 (IntAct/BioGRID) [PMID 21145461]; CUL3 (BioGRID) [PMID 27716508, 35120648, 35563538]; CUL5 (IntAct/BioGRID) [PMID 21145461]; CUL7 (BioGRID) [PMID 31343991]; DAPK1 (IntAct/BioGRID) [PMID 16132846]; DCTN2 (IntAct/DIP) [PMID 26950892]; DDX1 (BioGRID) [PMID 22863883]; DIAPH3 (BioGRID) [PMID 32878247].
PDCD6 interacts with DPF2 (BioGRID) [PMID 27716508]; DROSHA (BioGRID) [PMID 24778252]; DUSP21 (BioGRID) [PMID 27432908]; ECT2 (BioGRID) [PMID 31586073]; EFTUD2 (BioGRID) [PMID 28515276]; ERLIN2 (BioGRID) [PMID 22939629]; ESR1 (IntAct/BioGRID) [PMID 31527615]; ESR2 (BioGRID) [PMID 29509190]; FAS (IntAct/BioGRID/HPRD) [PMID 11606059]; FASLG (HPRD) [PMID 11606059]; FERMT3 (IntAct/BioGRID) [PMID 26496610]; FLII (BioGRID) [PMID 22863883]; FLT4 (IntAct/BioGRID) [PMID 35384245]; FN1 (BioGRID) [PMID 19738201]; FNDC3A (BioGRID) [PMID 32878247]; FUBP1 (BioGRID) [PMID 22939629]; GABARAPL2 (IntAct) [PMID 20562859]; GCN1 (BioGRID) [PMID 22939629]; GFUS (BioGRID) [PMID 26344197]; GOLGA2 (IntAct) [PMID 17196169]; GOLT1B (IntAct/BioGRID) [PMID 26496610]; GRB2 (IntAct) [PMID 12577067]; GRN (BioGRID) [PMID 33961781]; H2AX (IntAct/BioGRID) [PMID 20000738]; HAUS2 (BioGRID) [PMID 23443559].
PDCD6 interacts with HDAC3 (BioGRID) [PMID 35271311]; HDAC6 (BioGRID) [PMID 35676659]; HEBP2 (IntAct/BioGRID/HPRD) [PMID 16189514, 25416956, 27716508, 32296183, 35271311]; HNRNPH1 (BioGRID) [PMID 26344197]; HNRNPH2 (BioGRID) [PMID 26344197]; HNRNPH3 (BioGRID) [PMID 26344197]; HNRNPU (BioGRID) [PMID 26344197]; HNRNPUL1 (BioGRID) [PMID 26344197]; HNRNPUL2 (BioGRID) [PMID 26344197]; HSPA9 (BioGRID) [PMID 26344197]; HTRA4 (IntAct/BioGRID) [PMID 31470122]; IGBP1 (BioGRID) [PMID 22939629]; IGF2BP3 (BioGRID) [PMID 26344197]; IGFALS (HPRD) [PMID 11591653]; IKBIP (BioGRID) [PMID 22939629]; IMPA2 (BioGRID) [PMID 26344197]; IST1 (BioGRID) [PMID 35271311]; ITGA4 (BioGRID) [PMID 22623428]; ITPA (BioGRID) [PMID 26344197]; KAT5 (HPRD) [PMID 16169070]; KCTD15 (BioGRID) [PMID 27716508]; KDR (IntAct) [PMID 21893193]; KIF14 (BioGRID) [PMID 31586073]; KIF20A (BioGRID) [PMID 31586073]; KIF23 (BioGRID) [PMID 31586073].
PDCD6 interacts with KLHL12 (BioGRID) [PMID 27716508, 30190310, 35120648]; LMAN1 (BioGRID) [PMID 26344197]; LMNA (BioGRID) [PMID 32344865]; MAGEA1 (IntAct/BioGRID) [PMID 26496610]; MAP1B (BioGRID) [PMID 35271311]; MAP1LC3A (IntAct) [PMID 20562859]; MAP1LC3B (IntAct) [PMID 20562859]; MAP3K5 (BioGRID/HPRD) [PMID 12372597]; MAP4 (BioGRID) [PMID 22863883]; MAPK1IP1L (IntAct/BioGRID/HPRD) [PMID 16189514]; MAPT (IntAct) [PMID 35063084]; MCM2 (BioGRID) [PMID 25963833]; MED20 (IntAct/BioGRID) [PMID 25281560]; MED4 (IntAct/BioGRID) [PMID 25281560]; MIA2 (BioGRID) [PMID 32878247]; MIF (BioGRID) [PMID 26344197]; MOV10 (BioGRID) [PMID 22658674]; MRPL37 (BioGRID) [PMID 26344197]; MVB12A (BioGRID) [PMID 27716508]; MYC (IntAct/BioGRID) [PMID 26496610, 35013218]; MYCN (BioGRID) [PMID 35013218]; MYH7 (IntAct/BioGRID) [PMID 26496610]; MYH7B (IntAct/BioGRID) [PMID 26496610]; NBR1 (BioGRID) [PMID 33545068]; NEDD8-MDP1 (BioGRID) [PMID 35271311].
PDCD6 interacts with NF2 (BioGRID) [PMID 26549023]; NFKB1 (BioGRID) [PMID 27716508]; NMT1 (BioGRID) [PMID 22863883]; NR2C2 (BioGRID) [PMID 30463901]; NR3C1 (BioGRID) [PMID 31182584]; NUDT13 (BioGRID) [PMID 26344197]; NXF1 (BioGRID) [PMID 22658674]; OVOL2 (BioGRID) [PMID 35896951]; P4HA1 (BioGRID) [PMID 27716508]; PABPC1 (BioGRID) [PMID 26344197]; PABPC4 (BioGRID) [PMID 26344197]; PARP1 (BioGRID) [PMID 35013556]; PCBP1 (BioGRID) [PMID 26344197]; PDCD6IP (IntAct/DIP/BioGRID/HPRD) [PMID 9880530, 11883939, 12034747, 17196169, 18256029, 18940611 and 3 more]; PEF1 (IntAct/BioGRID) [PMID 11278427, 16189514, 21516116, 21988832, 25416956, 26344197 and 5 more]; PIH1D1 (BioGRID) [PMID 28515276]; PLSCR3 (IntAct) [PMID 18256029]; PLSCR4 (IntAct) [PMID 18256029]; PPP1CA (BioGRID) [PMID 29669786]; PRR19 (IntAct/BioGRID) [PMID 32296183]; PTBP3 (IntAct) [PMID 22575643]; PTPN23 (IntAct) [PMID 17174262]; QDPR (BioGRID) [PMID 26344197]; RAB1B (BioGRID) [PMID 26344197]; RAF1 (IntAct/BioGRID) [PMID 36244648, 37045861].
PDCD6 interacts with RC3H1 (BioGRID) [PMID 32460013]; RHBDD1 (BioGRID) [PMID 26300397]; RIGI (BioGRID) [PMID 32513696]; RTF1 (IntAct/BioGRID) [PMID 24981860]; SAMD1 (IntAct/BioGRID) [PMID 26496610]; SAR1B (BioGRID) [PMID 26344197]; SARAF (BioGRID) [PMID 32878247]; SCARB2 (IntAct/BioGRID) [PMID 30833792]; SEC13 (BioGRID) [PMID 27716508, 35271311]; SEC16A (BioGRID) [PMID 27716508]; SEC23A (BioGRID) [PMID 27716508]; SEC23IP (IntAct/BioGRID) [PMID 17196169, 27716508, 35271311]; SEC24B (BioGRID) [PMID 27716508]; SEC31A (IntAct/BioGRID) [PMID 17196169, 18256029, 27716508, 32878247, 35120648, 35271311]; SEPHS1 (BioGRID) [PMID 26344197]; SH3KBP1 (BioGRID/HPRD) [PMID 10858458]; SHISA4 (BioGRID) [PMID 32878247]; SMARCA2 (BioGRID) [PMID 27716508]; SMARCB1 (BioGRID) [PMID 27716508]; SMARCC1 (BioGRID) [PMID 27716508]; SMARCC2 (BioGRID) [PMID 27716508]; SMARCD1 (BioGRID) [PMID 27716508]; SMARCE1 (BioGRID) [PMID 27716508]; SOD1 (IntAct) [PMID 26496610]; SQSTM1 (BioGRID) [PMID 33545068].
PDCD6 interacts with SUZ12 (BioGRID) [PMID 27634302]; TARDBP (BioGRID) [PMID 26344197]; TCF7L2 (IntAct/BioGRID) [PMID 30833792]; TFG (BioGRID) [PMID 27716508]; TIMM22 (HPRD) [PMID 11591653]; TKT (BioGRID) [PMID 26344197]; TMEM192 (BioGRID) [PMID 33545068]; TMPRSS2 (BioGRID) [PMID 34709727]; TNIP1 (BioGRID) [PMID 27716508]; TNIP2 (BioGRID) [PMID 27609421]; TOLLIP (BioGRID) [PMID 33545068]; TP53 (BioGRID) [PMID 23443559]; TPT1 (BioGRID) [PMID 28846114]; TRIM25 (BioGRID) [PMID 29117863]; TRIM37 (BioGRID) [PMID 33194618]; TRIM67 (BioGRID) [PMID 36215168]; TSG101 (IntAct/BioGRID) [PMID 18256029, 27716508]; TSNAX (IntAct/BioGRID) [PMID 26496610]; TXN (BioGRID) [PMID 26344197]; TYMS (BioGRID) [PMID 26344197]; UBC (BioGRID) [PMID 27716508]; UBQLN1 (BioGRID) [PMID 26344197]; UBQLN2 (BioGRID) [PMID 33277362]; VCAM1 (IntAct/BioGRID) [PMID 19738201, 22623428]; VCP (BioGRID) [PMID 23383273].
PDCD6 interacts with VIRMA (BioGRID) [PMID 29507755]; VPS37C (IntAct/BioGRID) [PMID 25416956, 32296183]; WWP2 (BioGRID) [PMID 31048545]; XPO1 (BioGRID) [PMID 26673895]; YWHAQ (BioGRID) [PMID 15161933]; YWHAZ (IntAct) [PMID 15161933]; ZRANB1 (BioGRID) [PMID 35944360].
PDCD6 is in a complex with CUL3 (CORUM) [PMID 27716508]; KLHL12 (CORUM) [PMID 27716508]; PEF1 (CORUM) [PMID 11278427, 27716508].